Organism: Rattus norvegicus
Source: Gene Ontology annotations
Aspect: biological process
Evidence codes: ISO sequence orthology

Genes annotated directly (1):
- Ccsap (centriole, cilia and spindle-associated protein): involved in, ISO

GO term: mitotic spindle microtubule depolymerization
The removal of tubulin heterodimers from one or both ends of a microtubule that is part of the mitotic spindle.
Identifier: GO:1990755
Synonyms: mitotic spindle microtubule depolymerisation
Parent terms: is a microtubule depolymerization
